Organism: Homo sapiens
Source: miEAA, NPInter mature

microRNAs (10):
- hsa-miR-1233-3p
- hsa-miR-1277-3p
- hsa-miR-138-2-3p
- hsa-miR-16-1-3p
- hsa-miR-193b-3p
- hsa-miR-3126-3p
- hsa-miR-3144-3p
- hsa-miR-3198
- hsa-miR-331-3p
- hsa-miR-4323

microRNA set: TCFL5
